anterior-posterior compartment boundary of the wing disc
Drosophila melanogaster, Alliance of Genome Resources curated wild-type expression

A compartment boundary that divides the wing pouch into anterior and posterior compartments.

Identifier: FBbt:00007644
Parent terms: is a anterior-posterior compartment boundary of imaginal disc; part of wing disc

Genes expressed here (25):
- bi (bifid): (third instar larval stage, in situ reporter) PMID:11973308
- bnl (branchless): (third instar larval stage, RNA in situ) PMID:12194851
- CG6191 (uncharacterized protein): (third instar larval stage, in situ reporter) PMID:12324946
- ci (cubitus interruptus): (third instar larval stage, in situ reporter) PMID:21179535; (wandering third instar larval stage, immunohistochemistry) PMID:15056609; 1 more
- cv-2 (crossveinless 2): (third instar larval stage, in situ reporter) PMID:10952893; (third instar larval stage, RNA in situ) PMID:10952893; 1 more
- Dad (Daughters against dpp): (wandering third instar larval stage, RNA in situ) PMID:9335506; (wandering third instar larval stage, in situ reporter) PMID:9335506
- dally (division abnormally delayed): (third instar larval stage, in situ reporter) PMID:17045257
- Delta (delta): (wandering third instar larval stage, immunohistochemistry) PMID:12230979
- dpp (decapentaplegic): (third instar larval stage, RNA in situ) PMID:24385607; (third instar larval stage, RNA in situ) PMID:12142023; 13 more
- E(spl)m8-HLH (Enhancer of split m8, helix-loop-helix): (wandering third instar larval stage, in situ reporter) PMID:12648493
- E(spl)malpha-BFM (Enhancer of split malpha, Bearded family member): (prepupal stage P4, in situ reporter) PMID:21098717; (prepupal stage P3, in situ reporter) PMID:21098717
- Gprk2 (G protein-coupled receptor kinase 2): (wandering third instar larval stage, RNA in situ) PMID:17483466
- hui (hase und igel): (third instar larval stage, RNA in situ) PMID:23749451
- kek1 (kekkon 1): (third instar larval stage, in situ reporter) PMID:16815386
- kn (knot): (third instar larval stage, in situ reporter) PMID:20226779; (third instar larval stage, RNA in situ) PMID:12142023; 5 more
- Mad (Mothers against dpp): (wandering third instar larval stage, immunohistochemistry) PMID:15056609; (third instar larval stage, RNA in situ) PMID:23707261
- N (Notch): (third instar larval stage, immunohistochemistry) PMID:21098717; (prepupal stage P3, immunohistochemistry) PMID:21098717; 1 more
- ptc (patched): (third instar larval stage, immunohistochemistry) PMID:17045257; (third instar larval stage, immunohistochemistry) PMID:12142023; 5 more
- rdx (roadkill): (third instar larval stage, in situ reporter) PMID:16740475; (third instar larval stage, RNA in situ) PMID:16740475; 1 more
- salm (spalt major): (wandering third instar larval stage, in situ reporter) PMID:26496642; (third instar larval stage, in situ reporter) PMID:16950871
- sbb (scribbler): (third instar larval stage, in situ reporter) PMID:15063183; (third instar larval stage, in situ reporter) PMID:17045257
- sca (scabrous): (prepupal stage P1, in situ reporter) PMID:21868604; (third instar larval stage, in situ reporter) PMID:21868604
- sty (sprouty): (third instar larval stage, in situ reporter) PMID:16815386
- Sulf1 (Sulfated): (late third instar larval stage, immunohistochemistry) PMID:21305649; (larval stage, RNA in situ) PMID:20637191
- vn (vein): (third instar larval stage, in situ reporter) PMID:16815386; (third instar larval stage, RNA in situ) PMID:16815386
